autosomal recessive limb-girdle muscular dystrophy type 2Q
Homo sapiens, GenCC gene-disease validity submissions

Identifier: MONDO:0013390

Genes (1):
- PLEC (plectin): strong (autosomal recessive, Labcorp Genetics (formerly Invitae)) PMID:20624679 PMID:21109228; supportive (autosomal recessive, Orphanet) PMID:20301582; strong (autosomal recessive, G2P) PMID:8696340 PMID:15681471
